# PSN1

Organism: Homo sapiens
Source: Enrichr library DepMap WG CRISPR Screens Sanger CellLines 2019
Set type: genes whose CRISPR knockout reduces the fitness of a cancer cell line
Resource: https://depmap.org/

Genes (450):
ACO2, ACTB, ACTR1A, ACTR3, ACTR8, ACVR2A, ADAR, ADAT3, ADH5, AGAP6, AHCY, AHCYL1, AIRIM, ALG10B, ALG13, AMD1, AMY1B, ANKRD36, ANLN, ARFRP1, ARID4B, ARL4A, ARPC2, ASCC3, ASH2L,
ATF2, ATIC, ATL2, ATP5F1C, ATP5MF, ATP5MGL, ATP5PB, ATP5PD, BARD1, BLM, BRAT1, BUD13, C1D, C1orf52, C6orf89, C9orf78, CAD, CAND1, CBFB, CCAR1, CCDC6, CCDC86, CCNB1, CCNL1, CDCA5,
CDIPT, CDK12, CDS2, CEBPB, CENATAC, CEP85, CFAP20, CFLAR, CHD1, CHMP5, CHORDC1, CKS2, CLASRP, CMTR1, CNOT1, COG1, COG2, COG3, COG4, COG5, COX20, CPSF4, CSTF1, CTDNEP1, CTPS1,
CTU1, CTU2, CUL1, CWC25, CWF19L2, CXXC1, DDX1, DEFB114, DEFB125, DEFB129, DHPS, DHX33, DICER1, DLST, DNAAF10, DNAI7, DNAJC11, DNAJC24, DNLZ, DNM1L, DOHH, DPH1, DPPA3, DPY30, DROSHA,
E4F1, EAPP, EEF1G, EFR3A, EHMT2, EIF1AY, EIF4G1, EIF4G2, EIF4H, EIPR1, ELMO2, ELOF1, ELP2, ELP5, ENO1, ERCC6-PGBD3, ERGIC2, ETFRF1, EXOC1, EXOC2, EXOC5, FADD, FAM50A, FAM86C1P, FAR2,
FBXO42, FDXR, FECH, FIS1, FLCN, FMC1-LUC7L2, FNTB, FPGS, FTH1, FUBP1, FXN, GABPB1, GAPDH, GAR1, GART, GEMIN2, GET1, GET3, GFER, GJA1, GLE1, GNB1L, GNG11, GOLT1B, GPATCH1,
GPHRA, GSTA5, GTF2H2, GTF2H4, GTF3C3, GTF3C4, GTF3C5, GYPE, H2AB1, H2BC21, H2BC5, H3C15, HEPN1, HGS, HIRA, HK2, HNRNPM, HRH4, HSCB, HSP90B1, HSPA13, HUWE1, IDH3A, IDI1, IGF1R,
IMPDH2, INTS5, IPO7, ISY1-RAB43, ITGAV, ITGB5, KANSL1, KATNB1, KCTD10, KDSR, KRAS, KRTAP5-8, KTI12, LAMTOR1, LAMTOR2, LAMTOR4, LEMD2, LENG8, LGALS9, LGALS9C, LIAS, LLPH, LMNTD1, LSM10, MAPK1,
MBTPS2, MCMBP, MCTS1, MED26, MED29, MESD, METAP1, METAP2, MICOS10, MIOS, MIS18A, MIS18BP1, MMS19, MNAT1, MOCS3, MRGBP, MRPL45, MT1B, MTCH2, MTHFD1, MVD, MYBL2, MYH9, NAA25, NAF1,
NBAS, NCKAP1, NDE1, NDOR1, NDUFAB1, NELFA, NELFE, NFYA, NFYB, NMT1, NOC3L, NOP53, NOP9, NOTCH2NLA, NRBF2, NSMCE2, NSMCE4A, NUMA1, NUP58, NXT1, OIP5, OLA1, ORC3, ORC5, OSBP,
OSTC, OTUD4, PAF1, PCM1, PDAP1, PDCD2, PDE4D, PELO, PFAS, PFDN5, PFN1, PGAM1, PGK1, PGS1, PHGR1, PIK3C3, PIK3R4, PKN2, PLA2G10, PNISR, POLR1D, POLR1E, POLR1G, POLR2M, PPIL1,
PPP1CA, PPP2CA, PPP2R2A, PRAMEF22, PRAMEF7, PRB1, PRDM10, PRDX3, PRKRA, PRP4K, PSMG1, PSMG2, RAB10, RAB1B, RAB6A, RAB7A, RANBP1, RANBP2, RAP1B, RBM18, RBM28, RBM33, RBM48, RBSN, RGP1,
RIC1, RLIM, RMI1, RNASEK, RNF103-CHMP3, RNF4, RNF40, RPAIN, RPL10, RPL36AL, RPN1, RPN2, RPS19BP1, RRAGA, RRP36, RTCB, RTRAF, RUNX2, S100G, SARNP, SART1, SEC61B, SEC62, SEC63, SFSWAP,
SHCBP1, SHOC2, SHQ1, SIGLEC11, SINHCAF, SKA3, SKP2, SLC25A38, SLC4A7, SMARCA4, SMG7, SNRNP48, SNRPC, SNX13, SPATA31A3, SRF, SRP14, SRPRB, SRSF6, SUCLA2, SUMO2, SUPT4H1, SVBP, SYNCRIP, TACC3,
TAF13, TAF1D, TAF2, TAF3, TAF8, TBCC, TBCE, TBP, TCEAL7, TCERG1, TDG, TELO2, TFDP1, THG1L, THOC6, TIMM22, TIMM23, TLK2, TMED2, TMX2, TNPO1, TOE1, TOMM20, TPI1, TPRKB,
TRA2B, TRIM48, TRPM7, TSEN2, TTC19, TTC4, TTF1, TUBB4B, TUBG2, TYMS, UBA3, UBE2D4, UBE2N, UBE2S, UBIAD1, UMPS, UNC45A, UQCRC1, UQCRH, URM1, UROD, UROS, USP36, USP8, UTP23,
UVRAG, VEZF1, VHL, VMA12, VMA21, VMA22, VPS13D, VPS16, VPS29, VPS33A, VPS35, VPS45, VPS53, VTI1B, WAC, WDR24, WDR55, WDR7, WDR73, WDR74, WDR83, WNK1, XPO5, XPOT, XRN1,
YEATS2, YTHDF2, YWHAE, YY1, ZC3H13, ZC3H18, ZCRB1, ZFC3H1, ZNF141, ZNF143, ZNF236, ZNF273, ZNF441, ZNF479, ZNF486, ZNF519, ZNF705D, ZNF705G, ZNF729, ZNF730, ZNF85, ZNF98, ZNHIT6, ZRANB2, ZSCAN4
